Organism: Mus musculus
Source: miEAA, GO Annotations indirect mature

microRNAs (24):
- mmu-miR-5135
- mmu-miR-3089-5p
- mmu-miR-706
- mmu-miR-495-3p
- mmu-miR-26a-5p
- mmu-miR-804
- mmu-miR-7b-5p
- mmu-miR-1934-5p
- mmu-miR-181a-5p
- mmu-miR-1192
- mmu-miR-10b-5p
- mmu-miR-146a-5p
- mmu-miR-206-3p
- mmu-miR-5099
- mmu-miR-222-3p
- mmu-miR-1195
- mmu-miR-10a-5p
- mmu-miR-1199-5p
- mmu-miR-1a-3p
- mmu-miR-339-5p
- mmu-miR-876-5p
- mmu-miR-324-3p
- mmu-miR-425-5p
- mmu-miR-19b-3p

microRNA set: positive regulation of meiotic nuclear division (GO:0045836)
